Pigmentary retinopathy
Homo sapiens, Enrichr library Rare Diseases AutoRIF ARCHS4 Predictions

Set type: genes associated with a disease
Resource: https://amp.pharm.mssm.edu/geneshot/

Genes (200):
ABCA4, AC008072.1, AC156455.2, ACOT11, ADAM32, ADAMTSL3, AGBL2, AKR1B15, AL023806.1, AP002962.1, AP006285.1, AP006285.2, AP4S1, APOL4, ARHGAP28, ASB3, ASPA, ASTN2, ATP10B, ATP1A4, ATP9B, ATXN3, B4GALNT2, BCO1, C2orf81,
CATSPERG, CC2D2A, CCDC122, CCDC125, CCDC150, CCDC158, CCDC169, CCDC30, CCDC40, CCDC57, CCDC60, CECR7, CEP126, CEP43, CFAP221, CFAP54, CFAP69, CFAP74, CFAP92, CHST6, CLN5, CSTPP1, CTD-2554C21.2, CYB5R5, DCDC1,
DNAH2, DNAH6, DNAH7, DNAL1, DNM1P51, DPY19L2P2, DRC8, DRC9, DYNAP, EFCAB12, EFCAB3, EFCAB6, EFHC1, EPB41L4A, EPPIN, ERVW-1, EYS, FAM221A, FAM227A, FAM228B, FAM241A, FAM47E, FBXO15, FER1L5, FGF13,
FOXL2NB, FRK, FSIP2, FYB2, GALR1, GLIPR1L2, GNAT1, GNRHR2, GSG1, GSTO2, GTF2IP7, HCAR1, HINFP, HNRNPA1P54, HSD17B2, HTN1, HTN3, IGFL4, IMPG1, IMPG2, INO80C, INTU, KCNE4, KCNV1, KIAA1328,
KIAA2012, LDHAL6CP, LHFPL5, LINC02898, LRTOMT, MBD5, MCF2L2, MEIOC, MIPOL1, MORN3, MTRFR, MYCBPAP, MYLK3, NEDD4, NOPCHAP1, NXNL2, ODF2L, OLA1P3, OR7D2, PCARE, PCDHA4, PDE6A, PGM5P2, PKD1L2, PLEKHA5,
POTEC, POU5F2, PPIAL4G, PRDM7, RASEF, RBP3, RCVRN, RD3, REXO1L1P, RGR, RHO, RILPL1, RLBP1, RORB, RP1-76C18.1, RP11-10O17.1, RP11-124L9.2, RP11-153M7.3, RP11-307A17.2, RP11-455G16.1, RP11-536C10.3, RP11-749H20.3, RP11-74M13.4, RP5-1000K24.2, RP5-1063M23.3,
RPAP2, RPE65, RPS6KL1, RSPH10B, RSPH10B2, SAG, SANBR, SCLY, SFXN2, SHISA9, SLC14A2, SLC22A8, SLC27A1, SLC27A5, SPATA17, SPATA6L, SPEF2, SRD5A1, STARD9, STK33, TCF23, TCTN1, TEX35, TEX9, TIGD1,
TMEM212, TOGARAM2, TPH2, TRIM41, TRIM73, TTC34, TTC7B, USH2A, WDPCP, WTIP, XRCC2, YWHAQP5, ZBTB8B, ZC3H11D, ZNF19, ZNF37A, ZNF382, ZNF385C, ZNF445, ZNF471, ZNF621, ZNF670-ZNF695, ZNF814, ZNF891, ZSCAN30
